Organism: Homo sapiens
Source: GeneSigDB
Tissue: Prostate
Study organism: Human
Platform: affy_U133Plus2
Source paper: PMID 16751804, Table21

Genes (8):
MAF, APPBP2, SLC30A7, PIAS1, ZBTB10, ATXN3, MMP16, MTERF4

Signature: Prostate_Wang06_13genes
Table 2. Genes significantly differentially expressed in LNCaP cells in opposite directions in response to R1881 and FSK
